GO term: regulation of thymocyte apoptotic process
Species: Mus musculus
Database: Gene Ontology annotations
Description: Any process that modulates the occurrence or rate of thymocyte death by apoptotic process.
Identifier: GO:0070243
Parent terms: is a regulation of T cell apoptotic process
Regulates: regulates thymocyte apoptotic process
Child terms with annotated genes: negative regulation of thymocyte apoptotic process (10); positive regulation of thymocyte apoptotic process (6)
Aspect: biological process
Evidence codes: IGI genetic interaction

Genes annotated directly (4):
- Casp8 (caspase 8): acts upstream of or within, IGI with Vhl PMID:15456877
- Hif1a (hypoxia inducible factor 1, alpha subunit): acts upstream of or within, IGI with Vhl PMID:15456877
- Trp53 (transformation related protein 53): acts upstream of or within, IGI with Blm PMID:17210642
- Vhl (von Hippel-Lindau tumor suppressor): acts upstream of or within, IGI with Hif1a PMID:15456877; IGI with Casp8 PMID:15456877

Further genes annotated to more specific terms (13):
- Ada (adenosine deaminase)
- Adam8 (a disintegrin and metallopeptidase domain 8)
- Bbc3 (BCL2 binding component 3)
- Blm (Bloom syndrome, RecQ like helicase)
- Bmp4 (bone morphogenetic protein 4)
- Efna1 (ephrin A1)
- Jak3 (Janus kinase 3)
- Nfkbid (nuclear factor of kappa light polypeptide gene enhancer in B cells inhibitor, delta)
- Ptcra (pre T cell antigen receptor alpha)
- Rag1 (recombination activating 1)
- Rorc (RAR-related orphan receptor gamma)
- Wnt5a (WNT family member 5A)
- Zc3h8 (zinc finger CCCH type containing 8)
